GO term: regulation of somatic stem cell population maintenance
Species: Macaca mulatta
Database: Gene Ontology annotations
Description: Any process that modulates the frequency, rate or extent of somatic stem cell population maintenance.
Identifier: GO:1904672
Parent terms: is a regulation of stem cell population maintenance
Regulates: regulates somatic stem cell population maintenance
Child terms with annotated genes: positive regulation of somatic stem cell population maintenance (1)
Aspect: biological process
Evidence codes: IEA electronic annotation; ISS sequence or structural similarity

Genes annotated directly (2):
- MYC (MYC proto-oncogene, bHLH transcription factor): involved in, ISS
- TAF5L (TATA-box binding protein associated factor 5 like): involved in, IEA

Further genes annotated to more specific terms (1):
- TP63 (tumor protein p63)
